Organism: Arabidopsis thaliana
Source: Gene Ontology annotations
Aspect: biological process
Evidence codes: IBA biological aspect of ancestor; IDA direct assay; IEA electronic annotation; IGI genetic interaction; IMP mutant phenotype; ISS sequence or structural similarity; TAS traceable author statement

Genes annotated directly (49):
- BIP1 (heat shock protein 70 (Hsp 70) family protein): acts upstream of or within, TAS PMID:11402207 | involved in, IEA
- TDX (tetraticopeptide domain-containing thioredoxin): involved in, IDA PMID:19293385; IBA
- Hsp70-2 (Heat shock protein 70 (Hsp 70) family protein): acts upstream of or within, TAS PMID:11402207 | involved in, IEA
- PFD5 (prefoldin 5): involved in, IMP PMID:19825635; IEA
- CDF1: involved in, ISS PMID:24151298
- BIP2 (Heat shock protein 70 (Hsp 70) family protein): acts upstream of or within, TAS PMID:11402207 | involved in, IEA
- TTN1 (ARM repeat superfamily protein): acts upstream of or within, ISS PMID:11959844 | involved in, IBA
- HSP17.6A (heat shock protein 17.6A): acts upstream of or within, IDA PMID:11576425 | involved in, IBA
- cpHsc70-2 (chloroplast heat shock protein 70-2): acts upstream of or within, TAS PMID:11402207 | involved in, IEA
- AT3G09440 (Heat shock protein 70 (Hsp 70) family protein): acts upstream of or within, TAS PMID:11402207 | involved in, IEA
- HSP70T-2 (heat-shock protein 70T-2): acts upstream of or within, TAS PMID:11402207 | involved in, IEA
- AKR2 (ankyrin repeat-containing protein 2): acts upstream of or within, IDA PMID:18193034
- HSP70 (heat shock protein 70): acts upstream of or within, TAS PMID:11402207 | involved in, IEA
- EMB1241 (Co-chaperone GrpE family protein): acts upstream of or within, IDA PMID:32038688 | involved in, IEA
- RbcX1 (Chaperonin-like RbcX protein): acts upstream of or within, IDA PMID:21922322 | involved in, IBA
- BAG7 (BCL-2-associated athanogene 7): acts upstream of or within, IMP PMID:20231441 | involved in, IBA
- AT4G29520 (nucleophosmin): acts upstream of or within, IDA PMID:30287478
- AT5G37670 (HSP20-like chaperones superfamily protein): involved in, IGI PMID:16531488; IBA
- AT3G03773 (HSP20-like chaperones superfamily protein): involved in, IDA PMID:20349287; IBA
- PFD1 (PREFOLDIN 1): involved in, IMP PMID:19825635; IEA; IBA
- PBP1: acts upstream of or within, TAS PMID:15919674
- PFD3 (prefoldin 3): involved in, IMP PMID:19825635; IEA; IBA
- HSP90.1 (heat shock-like protein): involved in, IDA PMID:23827697; IEA; IBA
- BIP3 (Heat shock protein 70 (Hsp 70) family protein): acts upstream of or within, TAS PMID:11402207 | involved in, IEA
- TWD1 (FKBP-type peptidyl-prolyl cis-trans isomerase family protein): involved in, IMP PMID:35512423
- Hsp70b (heat shock protein 70B): acts upstream of or within, TAS PMID:11402207 | involved in, IEA
- PDF2: involved in, IMP PMID:19825635; IEA; IBA
- AIP3 (ABI3-interacting protein 3): involved in, IMP PMID:19825635; IEA; IBA
- GFA2 (gametophytic factor 2): acts upstream of or within, IGI with SGD:S000001878 PMID:12215516 | involved in, IEA
- J2 (DNAJ homologue 2): acts upstream of or within, ISS PMID:7610169 | involved in, IEA
- MTHSC70-2 (mitochondrial HSO70 2): acts upstream of or within, TAS PMID:11402207 | involved in, IEA
- AT3G47650 (DnaJ/Hsp40 cysteine-rich domain superfamily protein): involved in, IDA PMID:29217567; ISS; IBA
- BOB1 (HSP20-like chaperones superfamily protein): acts upstream of or within, IDA PMID:19571304 | involved in, IBA
- TRX3 (thioredoxin 3): involved in, IDA PMID:19339505
- RbcX2 (Chaperonin-like RbcX protein): acts upstream of or within, IDA PMID:21922322 | involved in, IBA
- HSC70-1 (heat shock cognate protein 70-1): acts upstream of or within, TAS PMID:11402207 | involved in, IEA
- AT3G03960 (TCP-1/cpn60 chaperonin family protein): involved in, TAS PMID:21868675; IEA; IBA
- J20 (DNAJ-like 20): acts upstream of or within, IMP PMID:24104567 | involved in, IBA
- AT1G59860 (HSP20-like chaperones superfamily protein): involved in, IDA PMID:11576425; IBA
- CHL-CPN10 (chloroplast chaperonin 10): acts upstream of or within, IDA PMID:11402030 | involved in, IEA; IBA
- mtHsc70-1 (mitochondrial heat shock protein 70-1): acts upstream of or within, TAS PMID:11402207 | involved in, IEA
- ERD2: acts upstream of or within, TAS PMID:11402207 | involved in, IEA
- CPN60A (chaperonin-60alpha): acts upstream of or within, TAS PMID:11402200; TAS PMID:7629128 | involved in, IEA; IBA
- HSP81-2 (heat shock protein 81-2): involved in, IDA PMID:19487680; IEA; IBA
- PFD6 (prefoldin 6): involved in, IMP PMID:19825635; IEA; IBA
- AT5G60160 (Zn-dependent exopeptidases superfamily protein): acts upstream of or within, IDA PMID:29023459
- AT4G02450 (HSP20-like chaperones superfamily protein): involved in, IDA PMID:20349287; IBA; IEA
- AT3G53990 (Adenine nucleotide alpha hydrolases-like superfamily protein): acts upstream of or within, IDA PMID:26734042
- cpHsc70-1 (chloroplast heat shock protein 70-1): acts upstream of or within, TAS PMID:11402207 | involved in, IEA

Genes annotated directly: involved in, IEA (60):
AR192, AT1G01940, AT1G03760, AT1G07200, AT1G23100, AT1G26660, AT1G33360, AT1G36390, AT1G44160, AT1G49245, AT1G67760, AT1G80030, AT2G20920, AT2G22360, AT2G29970, AT2G30695, AT2G36130, AT2G40130, AT3G17830, AT3G52490, AT3G62810, AT4G16660, AT4G24330, AT4G29920, AT4G30350,
AT4G33060, AT4G39130, AT4G39960, AT5G07960, AT5G49840, AT5G49945, AT5G55220, AT5G57130, AT5G57710, AT5G57950, ATERDJ3B, ATJ1, CJD1, CLPC1, CLPX, COR47, EDA35, ERD1, ERD10, ERD14, GIP1, HSP93-III, J3, LAP1, LAP2,
LEA, LTI30, MDO1, MGE1, PUB49, RAB18, SMP1, XERO1, ycf3, ycf4

Genes annotated directly: involved in, IBA (53):
- TTN5 (ADP-ribosylation factor family protein)
- AT3G29310 (calmodulin-binding protein-like protein)
- ZR3 (Zim17-type zinc finger protein)
- AT2G19310 (HSP20-like chaperones superfamily protein)
- AT3G22920 (Cyclophilin-like peptidyl-prolyl cis-trans isomerase family protein)
- BAG5 (BCL-2-associated athanogene 5)
- Hsp70-15 (Heat shock protein 70 (Hsp 70) family protein)
- AT1G11660 (heat shock protein 70 (Hsp 70) family protein)
- UNE5 (thioredoxin family protein)
- PAS1 (FKBP-type peptidyl-prolyl cis-trans isomerase family protein)
- AT5G27280 (Zim17-type zinc finger protein)
- PDIL5-2 (PDI-like 5-2)
- BAG6 (BCL-2-associated athanogene 6)
- AT2G29500 (HSP20-like chaperones superfamily protein)
- PDIL1-6 (PDI-like 1-6)
- AT4G21870 (HSP20-like chaperones superfamily protein)
- PDIL1-2 (PDI-like 1-2)
- Cpn60beta4 (TCP-1/cpn60 chaperonin family protein)
- TPR2
- AT5G22480 (ZPR1 zinc-finger domain protein)
- PDIL1-1 (PDI-like 1-1)
- HSP18.2 (heat shock protein 18.2)
- AT1G53540 (HSP20-like chaperones superfamily protein)
- PDIL5-1 (PDI-like 5-1)
- FKBP12 (FK506-binding protein 12)
- HSP91 (heat shock protein 91)
- PDIL1-4 (PDI-like 1-4)
- AT5G48570 (FKBP-type peptidyl-prolyl cis-trans isomerase family protein)
- PDIL1-3 (PDI-like 1-3)
- AT5G49060 (DnaJ heat shock amino-terminal domain protein (DUF1977))
- PDIL1-5 (PDI-like 1-5)
- QSOX1 (quiescin-sulfhydryl oxidase 1)
- AT5G14240 (Thioredoxin superfamily protein)
- ROF1 (rotamase FKBP 1)
- AT3G62190 (Chaperone DnaJ-domain superfamily protein)
- Cpn60alpha2 (TCP-1/cpn60 chaperonin family protein)
- AT1G54050 (HSP20-like chaperones superfamily protein)
- AT5G37340 (ZPR1 zinc-finger domain protein)
- QSOX2 (quiescin-sulfhydryl oxidase 2)
- HIP1 (HSP70-interacting protein 1)
- AT5G58110 (chaperone binding / ATPase activator)
- AT4G27890 (HSP20-like chaperones superfamily protein)
- AT3G12050 (Aha1 domain-containing protein)
- AT3G55520 (FKBP-like peptidyl-prolyl cis-trans isomerase family protein)
- AT2G38730 (Cyclophilin-like peptidyl-prolyl cis-trans isomerase family protein)
- HSP17.6II (17.6 kDa class II heat shock protein)
- AT3G57340 (DnaJ heat shock amino-terminal domain protein (DUF1977))
- HSP17.4 (heat shock protein 17.4)
- AT1G68730 (Zim17-type zinc finger protein)
- AT1G07400 (HSP20-like chaperones superfamily protein)
- AT5G05750 (DNAJ heat shock N-terminal domain-containing protein)
- AT4G32420 (Cyclophilin-like peptidyl-prolyl cis-trans isomerase family protein)
- ATHSP22.0 (HSP20-like chaperones superfamily protein)

Genes annotated directly: involved in, IEA; IBA (51):
- AT4G34960 (Cyclophilin-like peptidyl-prolyl cis-trans isomerase family protein)
- ROC3 (rotamase CYP 3)
- AT2G21130 (Cyclophilin-like peptidyl-prolyl cis-trans isomerase family protein)
- AT2G20550 (HSP40/DnaJ peptide-binding protein)
- AT5G20890 (TCP-1/cpn60 chaperonin family protein)
- AT3G18190 (TCP-1/cpn60 chaperonin family protein)
- Hsp89.1 (HEAT SHOCK PROTEIN 89.1)
- CRT1a (calreticulin 1a)
- AT1G61770 (Chaperone DnaJ-domain superfamily protein)
- Cpn60beta3 (TCP-1/cpn60 chaperonin family protein)
- CRT3 (calreticulin 3)
- ROC4 (rotamase CYP 4)
- HSP81-3 (heat shock protein 81-3)
- AT5G16070 (TCP-1/cpn60 chaperonin family protein)
- AT5G25530 (DNAJ heat shock family protein)
- AT1G24510 (TCP-1/cpn60 chaperonin family protein)
- CNX1 (calnexin 1)
- CYP5 (cyclophilin 5)
- AT3G47940 (DNAJ heat shock family protein)
- AT3G55920 (Cyclophilin-like peptidyl-prolyl cis-trans isomerase family protein)
- AT1G59725 (DNAJ heat shock family protein)
- AT5G26360 (TCP-1/cpn60 chaperonin family protein)
- HSP60 (heat shock protein 60)
- Hsp81.4 (HEAT SHOCK PROTEIN 81.4)
- SQN (peptidyl-prolyl cis-trans isomerase / cyclophilin-40 (CYP40) / rotamase)
- TCP-1 (T-complex protein 1 alpha subunit)
- AT1G11040 (HSP40/DnaJ peptide-binding protein)
- CPN20 (chaperonin 20)
- AT5G07340 (Calreticulin family protein)
- ROC2 (rotamase cyclophilin 2)
- ROC5 (rotamase cyclophilin 5)
- AT5G01390 (DNAJ heat shock family protein)
- AT3G60210 (GroES-like family protein)
- ROC7 (rotamase CYP 7)
- AT3G02530 (TCP-1/cpn60 chaperonin family protein)
- ROC1 (rotamase CYP 1)
- HSP60-2 (heat shock protein 60-2)
- HSP60-3A (heat shock protein 60-3A)
- CPN10 (chaperonin 10)
- CRT1b (calreticulin 1b)
- AT3G11830 (TCP-1/cpn60 chaperonin family protein)
- SHD (Chaperone protein htpG family protein)
- CR88 (Chaperone protein htpG family protein)
- AT1G10350 (DNAJ heat shock family protein)
- Cpn60beta2 (TCP-1/cpn60 chaperonin family protein)
- AT3G08910 (DNAJ heat shock family protein)
- AT4G28480 (DNAJ heat shock family protein)
- CPN60B (chaperonin 60 beta)
- Pnsl5 (cyclophilin 20-2)
- AT2G20560 (DNAJ heat shock family protein)
- AT3G63400 (Cyclophilin-like peptidyl-prolyl cis-trans isomerase family protein)

Further genes annotated to more specific terms (11):
- AT3G11450 (DnaJ and Myb-like DNA-binding domain-containing protein)
- AT5G06110 (DnaJ and myb-like DNA-binding domain-containing protein)
- AT5G18140 (Chaperone DnaJ-domain superfamily protein)
- AT5G59610 (Chaperone DnaJ-domain superfamily protein)
- CLPB3 (casein lytic proteinase B3)
- CLPB4 (casein lytic proteinase B4)
- CXXS1 (C-terminal cysteine residue is changed to a serine 1)
- CXXS2 (C-terminal cysteine residue is changed to a serine 2)
- ERO1 (endoplasmic reticulum oxidoreductins 1)
- ERO2 (endoplasmic reticulum oxidoreductins 2)
- maMYB (Duplicated homeodomain-like superfamily protein)

GO term: protein folding
The process of assisting in the covalent and noncovalent assembly of single chain polypeptides or multisubunit complexes into the correct tertiary structure.
Identifier: GO:0006457
Parent terms: is a cellular process; part of protein maturation
Child terms with annotated genes: 'de novo' protein folding (4); protein folding in endoplasmic reticulum (3); protein refolding (34)
